Organism: Homo sapiens
Source: ChIP-Atlas target genes
Method: ChIP-seq peaks within 1 kb of the transcription start site, averaged over public experiments; at most 1,000 genes are listed

Genes ranked by mean peak score (92):
- PWWP2A (PWWP domain containing 2A)
- SIX2 (SIX homeobox 2)
- MTRNR2L8 (MT-RNR2 like 8 (pseudogene))
- MTRNR2L2 (MT-RNR2 like 2 (pseudogene))
- NOTCH2 (notch receptor 2)
- NOTCH2NLA (notch 2 N-terminal like A)
- PHF21A (PHD finger protein 21A)
- NOTCH2NLC (notch 2 N-terminal like C)
- NOTCH2NLB (notch 2 N-terminal like B)
- MBTPS2 (membrane bound transcription factor peptidase, site 2)
- PKM (pyruvate kinase M1/2)
- TMEM243 (transmembrane protein 243)
- GBA1 (glucosylceramidase beta 1)
- TDRKH (tudor and KH domain containing)
- GNAL (G protein subunit alpha L)
- ASF1B (anti-silencing function 1B histone chaperone)
- PAXBP1 (PAX3 and PAX7 binding protein 1)
- SSBP1 (single stranded DNA binding protein 1)
- STX6 (syntaxin 6)
- COMMD2 (COMM domain containing 2)
- ATAD2 (ATPase family AAA domain containing 2)
- KCTD9 (potassium channel tetramerization domain containing 9)
- FRA10AC1 (FRA10A associated CGG repeat 1)
- CDCA2 (cell division cycle associated 2)
- ACBD6 (acyl-CoA binding domain containing 6)
- MTF2 (metal response element binding transcription factor 2)
- RPL37 (ribosomal protein L37)
- SLC44A1 (solute carrier family 44 member 1)
- ALG10B (ALG10 alpha-1,2-glucosyltransferase B)
- PHIP (PHIP subunit of CUL4-Ring ligase complex)
- ITGB3BP (integrin subunit beta 3 binding protein)
- H4C15 (H4 clustered histone 15)
- H4C14 (H4 clustered histone 14)
- FAM227B (family with sequence similarity 227 member B)
- EFCAB7 (EF-hand calcium binding domain 7)
- DTWD1 (DTW motif tRNA-uridine aminocarboxypropyltransferase 1)
- CDCA7L (cell division cycle associated 7 like)
- EIF4A2 (eukaryotic translation initiation factor 4A2)
- ATF3 (activating transcription factor 3)
- THAP10 (THAP domain containing 10)
- LRRC49 (leucine rich repeat containing 49)
- CCDC88A (coiled-coil and HOOK domain protein 88A)
- LRP6 (LDL receptor related protein 6)
- PHF3 (PHD finger protein 3)
- SLC33A1 (solute carrier family 33 member 1)
- NUF2 (NUF2 component of NDC80 kinetochore complex)
- PTGS2 (prostaglandin-endoperoxide synthase 2)
- TBC1D5 (TBC1 domain family member 5)
- SNX12 (sorting nexin 12)
- LRRC26 (leucine rich repeat containing 26)
- ZBED5 (zinc finger BED-type containing 5)
- DMRTA1 (DMRT like family A1)
- MEF2A (myocyte enhancer factor 2A)
- YAP1 (Yes1 associated transcriptional regulator)
- ALDOA (aldolase, fructose-bisphosphate A)
- PRKAA1 (protein kinase AMP-activated catalytic subunit alpha 1)
- CEP63 (centrosomal protein 63)
- ANAPC13 (anaphase promoting complex subunit 13)
- ZBTB20 (zinc finger and BTB domain containing 20)
- CLTC (clathrin heavy chain)
- TCF12 (transcription factor 12)
- SQLE (squalene epoxidase)
- TMEM106B (transmembrane protein 106B)
- PGBD2 (piggyBac transposable element derived 2)
- EXOC2 (exocyst complex component 2)
- SLC43A2 (solute carrier family 43 member 2)
- COG2 (component of oligomeric golgi complex 2)
- KDM3A (lysine demethylase 3A)
- STX16 (syntaxin 16)
- FGF9 (fibroblast growth factor 9)
- DNAJC25-GNG10 (DNAJC25-GNG10 readthrough)
- DNAJC25 (DnaJ heat shock protein family (Hsp40) member C25)
- UBC (ubiquitin C)
- DCLRE1B (DNA cross-link repair 1B)
- AP4B1 (adaptor related protein complex 4 subunit beta 1)
- SPRED1 (sprouty related EVH1 domain containing 1)
- SH3GLB1 (SH3 domain containing GRB2 like, endophilin B1)
- FEM1B (fem-1 homolog B)
- SRGAP2B (SLIT-ROBO Rho GTPase activating protein 2B)
- RUMY4 (RUMY family member 4)
- RUMY3 (RUMY family member 3)
- MACO1 (macoilin 1)
- WASL (WASP like actin nucleation promoting factor)
- MRPL17 (mitochondrial ribosomal protein L17)
- GRAMD1C (GRAM domain containing 1C)
- SOCS2 (suppressor of cytokine signaling 2)
- PPP6R1 (protein phosphatase 6 regulatory subunit 1)
- MAP3K5 (mitogen-activated protein kinase kinase kinase 5)
- CD58 (CD58 molecule)
- LRIG3 (leucine rich repeats and immunoglobulin like domains 3)
- RWDD1 (RWD domain containing 1)
- CXorf58 (chromosome X open reading frame 58)

Factor: SFMBT1 (Scm like with four mbt domains 1)
